antiviral
Homo sapiens, Harmonizome dataset GeneRIF Biological Term Annotations

Set type: biological term
Association: gene-biological term associations from literature-supported statements describing functions of genes
Measurement: association by literature curation

Genes (301):
TRAF3, IFIT2, IFI16, IRF3, SOCS1, HMGB1, CD8A, TRIM32, STING1, IFI35, JAK1, HAVCR2, IFNB1, SFTPA1, DAXX, CCL4, POLR2A, IFNL4, CC2D1A, PNPLA3, SLX4, IFITM2, DNAJB1, ZC3HAV1, IL17A,
MUC5AC, CXCR3, GOLM1, CCL3, NOS2, XRN2, UGT1A9, TP53, FCN3, PCBP1, NEWENTRY, HSPA5, ELAVL1, ARG2, BST2, ISG15, APOBEC3C, FGF2, TBK1, TRAF3IP2, HMOX1, OTUB2, SAMHD1, RSAD2, VCAM1,
IRF1, CXCL10, DDX39B, NLRC5, FOXO1, TNFRSF10B, APP, H2BC26, IL1A, TNFAIP3, RNASE2, NEAT1, TPP2, IKBKG, NLRX1, TERT, PPP1CC, STAT2, GPT, SFTPD, OAS1, TRIM25, RNASEL, DDIT4, VEGFA,
SSB, TLR8, HLA-DQB1, LSM14A, CYLD, TNFSF10, IL4R, MAVS, TNFSF4, NEDD4, RAVER1, SEC14L1, DDX3X, MUL1, IDO2, PDCD1, CD4, TIGIT, MAPK8, CD274, GRN, CISH, CCR5, TPCN2, TRIM22,
KIR2DS2, IFT54, ASCC3, PSME1, STAT4, NCR2, VSIG4, LILRB1, IL15, LGALS3BP, APOE, NFKB1, FOXA3, TANK, IFNAR2, MIR146A, USP13, PCBP2, IFNL3, TNK2, CD1D, IFNLR1, APOBEC3G, MTOR, BRAP,
EIF2AK2, KIR2DL5A, TAX1BP1, NPC1, BPHL, EPO, SP100, TRIM68, EED, TRIM56, ADAR, OPTN, PML, HDAC1, OSMR, USP2, PLSCR1, TRIM5, CD226, CSK, PDGFRA, MIR196A2, USP15, CD38, CLDN4,
HERC5, IKBKE, IRF7, ANXA2, UQCC3, MBL2, IL1B, CASP8, KIR2DL2, MFN2, PPP1CA, TRIM11, BANF1, IL7R, MIR449B, TKFC, RNASE2CP, RNF11, ILF3, BECN1, CXCR4, IL22, CXCL12, BCL2L11, TLR3,
MSR1, EXOC1, DLL4, GSK3B, AGO2, SENP2, STAT3, ATRX, IL32, IFNL2, HNRNPK, TRIM23, APOBEC3A, HSPB1, UNG, MX1, SFPQ, ITCH, TRIM7, APOBEC3H, BACH2, MIR21, IFNG, ANPEP, IRF9,
ROBO3, TNFRSF10A, TRIM21, IFITM3, EGFR, SOCS3, MIR122, UXT, BCLAF1, CDK8, UNC93B1, CALR, APOBEC3B, CCL5, CD40LG, PTPA, RIGI, FCN2, CD81, TNIP1, DDX39A, MAP2K1, HAMP, TLR7, DDX17,
APOBEC3D, HTR1A, TNFSF11, PTX3, ARRB1, MAPK3, DUOX2, IRF5, PPARG, TGFB1, MOV10, DOCK8, OTUB1, CD244, IFNAR1, PPIA, LTF, APOBEC3F, SAMD9, GSN, PAIP2, IFIH1, TFG, HLA-B, TPCN1,
ABCC4, TICAM1, TLR4, MMP12, MIR155, STAT1, UBQLN1, EIF2AK4, C1QBP, IFN1@, TLR9, IFNA1, OAS3, MAPK1, IFIT3, TRAF6, CRK, CIITA, OASL, DHX58, TNPO3, AICDA, RNF135, ATR, JUND,
SLPI, TNF, TRIM27, KLRK1, GBP3, DMBT1, PI3, MIR132, IL27, GNB1, IFITM1, OSM, CENPW, HSPA4, BIRC2, IFIT1, BIRC3, EP300, RN7SL1, MAPK14, NOD2, HHAT, IDO1, ISG20, DDX60,
IFNL1
